Organism: Caenorhabditis elegans
Source: Alliance of Genome Resources disease annotations
Evidence codes: IEA electronic annotation

Associated genes (1):
- daf-4 (Cell surface receptor daf-4;Serine/threonine-protein kinase receptor;receptor protein serine/threonine kinase): implicated via orthology, IEA based on Tgfbr2 (Mmu)

Disease: cleft soft palate
A cleft palate that is characterized as a fissure type embryopathy that affects in varying degrees the soft palate.
Identifier: DOID:0110214
Synonyms: cleft velum; cleft velum palatinum
Parent terms: is a cleft palate
